Set: SUBICULUM VOLUME
Species: Homo sapiens
Database: Enrichr library GWAS Catalog 2025
Set type: genes mapped to variants associated with a trait
Resource: https://www.ebi.ac.uk/gwas

Genes (9):
- SLC4A10 (solute carrier family 4 member 10)
- WIF1 (Wnt inhibitory factor 1)
- LEMD3 (LEM domain containing 3)
- DPP4 (dipeptidyl peptidase 4)
- MSRB3 (methionine sulfoxide reductase B3)
- ASTN2 (astrotactin 2)
- FBXW8 (F-box and WD repeat domain containing 8)
- HRK (harakiri, BCL2 interacting protein)
- RNFT2 (ring finger protein, transmembrane 2)
